IGKV1D-12 (Homo sapiens): relations recorded in curated interaction databases

IGKV1D-12 interacts with METTL14 (IntAct) [PMID 29507755]; METTL3 (IntAct) [PMID 29507755]; WTAP (IntAct) [PMID 29507755].